Structure: intersegmental nerve root glial cell
Species: Drosophila melanogaster
Database: Alliance of Genome Resources curated wild-type expression
Description: Nerve root glial cell associated with the intersegmental nerve root. This is a neuropil associated glial cell (Ito et al., 1995).
Identifier: FBbt:00001304
Synonyms: ISNG
Parent terms: is a larval VNC neuropil glial cell; is a embryonic/larval lateral glial cell; is a nerve root glial cell; part of larval intersegmental nerve root
Child terms with annotated genes: medial intersegmental nerve root glial cell (18); lateral intersegmental nerve root glial cell (13)

Genes expressed here (3):
- loco (locomotion defects): (embryonic stage 16, in situ reporter) PMID:28306125
- Ntan1 (N-terminal amidohydrolase 1): (embryonic stage 16, in situ reporter) PMID:28306125
- repo (reversed polarity): (embryonic stage, immunohistochemistry) PMID:7768175

Further genes annotated to more specific terms (22):
Gabat, eEF1alpha1, axo, pain, moody, Nagk, bero, zfh2, NimC4, pnt, rau, zyd, ftz, naz, svp, Nep4, mirr, nrv2, H15, Dr, fabp, fz3
